exencephaly
Mus musculus (genes given as human orthologs), Harmonizome dataset IMPC Knockout Mouse Phenotypes

neurocranial defects resulting in exposure or extrusion of the brain (Mammalian Phenotype Ontology, MP_0000914)

Set type: phenotype
Association: gene-phenotype associations from phenotyping studies of knockout mice
Measurement: association by various assays depending on phenotype

Genes (12):
- ATP13A1 (ATPase 13A1)
- GRAMD1B (GRAM domain containing 1B)
- GRHL2 (grainyhead like transcription factor 2)
- PIGN (phosphatidylinositol glycan anchor biosynthesis class N)
- SEC24B (SEC24 homolog B, COPII component)
- SHROOM3 (shroom family member 3)
- SLC25A1 (solute carrier family 25 member 1)
- SMG9 (SMG9 nonsense mediated mRNA decay factor)
- SNX3 (sorting nexin 3)
- TMEM209 (transmembrane protein 209)
- UBN2 (ubinuclein 2)
- VANGL2 (VANGL planar cell polarity protein 2)
